Organism: Xenopus tropicalis
Source: Alliance of Genome Resources disease annotations
Evidence codes: IEA electronic annotation

Associated genes (5):
- ppp2r5c (protein phosphatase 2 regulatory subunit B', gamma): implicated via orthology, IEA based on PPP2R5C (Hsa)
- mbd5 (methyl-CpG binding domain protein 5): implicated via orthology, IEA based on Mbd5 (Mmu)
- auts2 (AUTS2, activator of transcription and developmental regulator): implicated via orthology, IEA based on Auts2 (Mmu)
- zbtb18 (zinc finger and BTB domain containing 18): implicated via orthology, IEA based on Zbtb18 (Mmu)
- ppfia3 (protein tyrosine phosphatase, receptor type, f polypeptide (PTPRF), interacting protein (liprin), alpha 3): implicated via orthology, IEA based on PPFIA3 (Hsa)

Further genes annotated to more specific terms (139):
adnp, ahdc1, ap2m1, arid1a, arid1b, arid2, ash1l, atp2b1, atxn7l3, bicra, bptf, cacna1c, cacng2, camk2a, camk2b, camk2g, cdh15, cert1, champ1, chd1, chd3, chd4, cic, cltc, ctcf,
ctnnb1, cul3, deaf1, dhx30, dhx9, dip2b, dlg4, dpf2, dpp6, dyrk1a, eef1a2, epb41l1, fbxo11, fbxw7, fem1b, frmd3, frmd5, gatad2b, gnb1, gria1, grin1, grin2b, h3-3b, h3c13, h3c14,
h3c15, hivep2, hnrnpc, ints6, kansl1, kat6a, kcnk3, kcnq5, kdm2b, kdm4b, kif1a, klhl20, kmt2b, kmt5b, lman2l, LOC100491574, LOC100491917, LOC100492569, LOC100496047, LOC101733582, LOC101734025, LOC101734139, LOC101734255, LOC105947157, LOC108644489,
LOC116410231, lrrc7, mark2, med13, mef2c, myt1l, naa15, nfe2l2, nus1, pacs1, phf10, pip5k1c, pogz, ppp2r1a, psmc3, psmc5, pum1, pura, rab11b, rab11b.2, rac1, rac2, rac3, rfx7, ring1,
rnf2, set, setd1a, setd1b, setd2, setd5, sin3a, smarca4, smarcb1, smarcc1, smarcc2, smarcd1, smarcd2, smarce1, sox11, sox4, srrm2, srsf1, stag1, supt16h, syngap1, taf4, tanc1, tanc2, tbl1xr1,
tlk2, tnpo1, tnpo2, tra2b, trio, trip12, u2af2, ubr5, unc13a, XB5964270, ywhaz, yy1, zmynd11, znf292

Disease: autosomal dominant intellectual developmental disorder
A intellectual disability characterized by an autosomal dominant inheritance pattern.
Identifier: DOID:0060307
Synonyms: autosomal dominant intellectual disability; autosomal dominant mental retardation; autosomal dominant non-syndromic intellectual disability; autosomal dominant non-syndromic mental retardation
Parent terms: is a autosomal dominant disease; is a intellectual disability
Child terms with annotated genes: Koolen de Vries syndrome (2); Bryant-Li-Bhoj neurodevelopmental syndrome (4); developmental delay, dysmorphic facies, and brain anomalies (1); autosomal dominant intellectual developmental disorder 57 (1); autosomal dominant intellectual developmental disorder 58 (1); autosomal dominant intellectual developmental disorder 59 (1); autosomal dominant intellectual developmental disorder 61 (1); autosomal dominant intellectual developmental disorder 62 (1); autosomal dominant intellectual developmental disorder 63 with macrocephaly (1); autosomal dominant intellectual developmental disorder 64 (1); autosomal dominant intellectual developmental disorder 65 (1); autosomal dominant intellectual developmental disorder 66 (1); autosomal dominant intellectual developmental disorder 67 (1); autosomal dominant intellectual developmental disorder 68 (1); autosomal dominant intellectual developmental disorder 69 (1); autosomal dominant intellectual developmental disorder 70 (1); autosomal dominant intellectual developmental disorder 71 with behavioral abnormalities (1); autosomal dominant intellectual developmental disorder 72 (1); autosomal dominant intellectual developmental disorder 73 (1); autosomal dominant intellectual developmental disorder 74 (1); autosomal dominant intellectual developmental disorder 75 (1); autosomal dominant intellectual developmental disorder type FRA12A (1); autosomal dominant intellectual developmental disorder 60 with seizures (1); intellectual developmental disorder with dysmorphic facies and behavioral abnormalities (1); neurodevelopmental disorder with or without autism or seizures (1); neurodevelopmental disorder with speech delay, movement abnormalities, and seizures (1); intellectual developmental disorder with seizures and dysmorphic facies (1); autosomal dominant intellectual developmental disorder 1 (1); autosomal dominant intellectual developmental disorder 3 (1); autosomal dominant intellectual developmental disorder 5 (1); autosomal dominant intellectual developmental disorder 6 (1); autosomal dominant intellectual developmental disorder 7 (1); autosomal dominant neurodevelopmental disorder with or without hyperkinetic movements and seizures (1); NESCAV syndrome (1); autosomal dominant intellectual developmental disorder 10 (1); autosomal dominant intellectual developmental disorder 11 (1); Schuurs-Hoeijmakers syndrome (1); GAND syndrome (1); autosomal dominant intellectual developmental disorder 19 (1); neurodevelopmental disorder with hypotonia, stereotypic hand movements, and impaired language (1); autosomal dominant intellectual developmental disorder 21 (1); autosomal dominant intellectual developmental disorder 22 (1); autosomal dominant intellectual developmental disorder 23 (1); Vulto-van Silfout-de Vries syndrome (1); Xia-Gibbs syndrome (1); autosomal dominant intellectual developmental disorder 26 (1); Coffin-Siris syndrome 9 (1); Helsmoortel-Van Der Aa syndrome (1); autosomal dominant intellectual developmental disorder 30 (1); autosomal dominant intellectual developmental disorder 31 (1); Arboleda-Tham syndrome (1); autosomal dominant intellectual developmental disorder 33 (1); autosomal dominant intellectual developmental disorder 34 (1); autosomal dominant intellectual developmental disorder 36 (1); White-Sutton syndrome (1); autosomal dominant intellectual developmental disorder 38 (1); autosomal dominant intellectual developmental disorder 39 (1); neurodevelopmental disorder with hypotonia, impaired language, and dysmorphic features (1); autosomal dominant intellectual developmental disorder 41 (1); autosomal dominant intellectual developmental disorder 42 (1)
